Organism: Homo sapiens
Source: miEAA, miRTarBase mature

microRNAs (47):
- hsa-miR-3197
- hsa-miR-8055
- hsa-miR-522-3p
- hsa-miR-190a-3p
- hsa-miR-3074-3p
- hsa-miR-6728-3p
- hsa-miR-7151-5p
- hsa-miR-4316
- hsa-miR-6869-5p
- hsa-miR-455-3p
- hsa-miR-382-3p
- hsa-miR-3612
- hsa-miR-6071
- hsa-miR-4317
- hsa-miR-1247-3p
- hsa-miR-6516-5p
- hsa-miR-496
- hsa-miR-621
- hsa-miR-224-3p
- hsa-miR-5197-5p
- hsa-miR-3692-5p
- hsa-miR-7856-5p
- hsa-miR-6499-3p
- hsa-miR-645
- hsa-miR-31-5p
- hsa-miR-3667-3p
- hsa-miR-4327
- hsa-miR-548f-5p
- hsa-miR-4719
- hsa-miR-548x-5p
- hsa-miR-6511a-5p
- hsa-miR-93-3p
- hsa-miR-650
- hsa-miR-6809-5p
- hsa-miR-6507-3p
- hsa-miR-8081
- hsa-miR-4503
- hsa-miR-548g-5p
- hsa-miR-1827
- hsa-miR-6765-5p
- hsa-miR-6734-3p
- hsa-miR-4694-3p
- hsa-miR-1910-3p
- hsa-miR-5011-5p
- hsa-miR-615-3p
- hsa-miR-548aj-5p
- hsa-miR-585-5p

microRNA set: CCDC127
